# homocysteine metabolic process

Organism: Rattus norvegicus
Source: Gene Ontology annotations
Aspect: biological process
Evidence codes: IBA biological aspect of ancestor; IEA electronic annotation; ISO sequence orthology; ISS sequence or structural similarity

The chemical reactions and pathways involving homocysteine, the amino acid alpha-amino-gamma-mercaptobutanoic acid. Homocysteine is an important intermediate in the metabolic reactions of its S-methyl derivative, methionine.

Genes annotated directly (4):
- Cbs (cystathionine beta synthase): acts upstream of or within, ISO | involved in, IEA; ISO
- Dpep1 (dipeptidase 1): involved in, ISS; IEA; ISO
- Mtrr (5-methyltetrahydrofolate-homocysteine methyltransferase reductase): involved in, IBA; IEA
- Nox4 (NADPH oxidase 4): involved in, ISO

Genes annotated directly: involved in, IEA; ISO (5):
- Mars1 (methionyl-tRNA synthetase 1)
- Mmut (methylmalonyl-CoA mutase)
- Mthfr (methylenetetrahydrofolate reductase)
- Cps1 (carbamoyl-phosphate synthase 1)
- Bphl (biphenyl hydrolase like)

Further genes annotated to more specific terms (14):
Enoph1 Mpst Mthfd1-ps1 Gnmt Mthfd1 ENSRNOG00000063861 Ahcyl1 Ahcy Blmh Cth Apip Adi1 Mri1 Mtap

Identifier: GO:0050667
Synonyms: Hcy metabolic process; Hcy metabolism; homocysteine metabolism
Parent terms: is a sulfur amino acid metabolic process; is a non-proteinogenic amino acid metabolic process
Child terms with annotated genes: transsulfuration (5); L-methionine cycle (10); L-homocysteine catabolic process (3)
